Gene list: azin1
Species: Homo sapiens
Database: Harmonizome dataset GeneRIF Biological Term Annotations
Description: antizyme inhibitor 1. The protein encoded by this gene belongs to the antizyme inhibitor family, which plays a role in cell growth and proliferation by maintaining polyamine homeostasis within the cell. Antizyme inhibitors are homologs of ornithine decarboxylase (ODC, the key enzyme in polyamine biosynthesis) that have lost the ability to decarboxylase ornithine; however, retain the ability to bind to antizymes. Antizymes negatively regulate intracellular polyamine levels by binding to ODC and targeting it for degradation, as well as by inhibiting polyamine uptake. Antizyme inhibitors function as positive regulators of polyamine levels by sequestering antizymes and neutralizing their effect. This gene encodes antizyme inhibitor 1, the first member of this gene family that is ubiquitously expressed, and is localized in the nucleus and cytoplasm. Overexpression of antizyme inhibitor 1 gene has been associated with increased proliferation, cellular transformation and tumorigenesis. Gene knockout studies showed that homozygous mutant mice lacking functional antizyme inhibitor 1 gene died at birth with abnormal liver morphology. RNA editing of this gene, predominantly in the liver tissue, has been linked to the progression of hepatocellular carcinoma. Alternatively spliced transcript variants have been described for this gene. [provided by RefSeq, Sep 2014] (NCBI Entrez Gene Database, 51582)
Set type: biological term
Association: gene-biological term associations from literature-supported statements describing functions of genes
Measurement: association by literature curation

Genes (2):
- AZIN1 (antizyme inhibitor 1)
- TRPM5 (transient receptor potential cation channel subfamily M member 5)
